Organism: Homo sapiens
Source: Enrichr library Rummagene signatures
Set type: gene sets mined from supplementary tables of open-access papers
Resource: https://rummagene.com/

Labelled down (103):
- ACTG1 (actin gamma 1)
- FAM171B (family with sequence similarity 171 member B)
- NFKB2 (nuclear factor kappa B subunit 2)
- IL4I1 (interleukin 4 induced 1)
- HLA-DQA1 (major histocompatibility complex, class II, DQ alpha 1)
- AQP9 (aquaporin 9)
- TNFRSF10A (TNF receptor superfamily member 10a)
- BCL2A1 (BCL2 related protein A1)
- TNFRSF10D (TNF receptor superfamily member 10d)
- ARHGAP24 (Rho GTPase activating protein 24)
- HLA-DMA (major histocompatibility complex, class II, DM alpha)
- DHRS9 (dehydrogenase/reductase 9)
- TMEM256 (transmembrane protein 256)
- PLEK (pleckstrin)
- HOXA10 (homeobox A10)
- TRAF1 (TNF receptor associated factor 1)
- CYBA (cytochrome b-245 alpha chain)
- TYROBP (transmembrane immune signaling adaptor TYROBP)
- MDC1 (mediator of DNA damage checkpoint 1)
- ITM2C (integral membrane protein 2C)
- FUS (FUS DNA/RNA binding protein)
- TYMP (thymidine phosphorylase)
- YBX3 (Y-box binding protein 3)
- AIF1 (allograft inflammatory factor 1)
- NFKBIA (NFKB inhibitor alpha)
- HTR7 (5-hydroxytryptamine receptor 7)
- ZNF679 (zinc finger protein 679)
- HCST (hematopoietic cell signal transducer)
- SRSF2 (serine and arginine rich splicing factor 2)
- HBA2 (hemoglobin subunit alpha 2)
- IRAK3 (interleukin 1 receptor associated kinase 3)
- RPL3 (ribosomal protein L3)
- HLA-DOA (major histocompatibility complex, class II, DO alpha)
- SOCS3 (suppressor of cytokine signaling 3)
- FUOM (fucose mutarotase)
- LILRA2 (leukocyte immunoglobulin like receptor A2)
- DLG4 (discs large MAGUK scaffold protein 4)
- EMP3 (epithelial membrane protein 3 (MAM blood group))
- HBD (hemoglobin subunit delta)
- TNFRSF10B (TNF receptor superfamily member 10b)
- LILRA6 (leukocyte immunoglobulin like receptor A6)
- ZNF722 (zinc finger protein 722)
- UCP2 (uncoupling protein 2)
- CFL2 (cofilin 2)
- CYB561D2 (cytochrome b561 family member D2)
- LILRA1 (leukocyte immunoglobulin like receptor A1)
- ZNF486 (zinc finger protein 486)
- EBI3 (Epstein-Barr virus induced 3)
- ENPP2 (ectonucleotide pyrophosphatase/phosphodiesterase 2)
- FSCN1 (fascin actin-bundling protein 1)
- HSPA5 (heat shock protein family A (Hsp70) member 5)
- LILRA3 (leukocyte immunoglobulin like receptor A3)
- NFKB1 (nuclear factor kappa B subunit 1)
- MARCKS (myristoylated alanine rich protein kinase C substrate)
- ZNF735 (zinc finger protein 735)
- EIF1 (eukaryotic translation initiation factor 1)
- CALR (calreticulin)
- CDK6 (cyclin dependent kinase 6)
- TNFAIP6 (TNF alpha induced protein 6)
- OGFRL1 (opioid growth factor receptor like 1)
- CENPI (centromere protein I)
- OPTN (optineurin)
- ITGAX (integrin subunit alpha X)
- NIBAN1 (niban apoptosis regulator 1)
- HLA-DRA (major histocompatibility complex, class II, DR alpha)
- HLA-DQB2 (major histocompatibility complex, class II, DQ beta 2)
- H3-3A (H3.3 histone A)
- RPS6 (ribosomal protein S6)
- TUBB2A (tubulin beta 2A class IIa)
- LILRB2 (leukocyte immunoglobulin like receptor B2)
- HBB (hemoglobin subunit beta)
- TNFRSF10C (TNF receptor superfamily member 10c)
- SGK1 (serum/glucocorticoid regulated kinase 1)
- H3-5 (H3.5 histone)
- P2RX4 (purinergic receptor P2X 4)
- EIF4G2 (eukaryotic translation initiation factor 4 gamma 2)
- TNFAIP3 (TNF alpha induced protein 3)
- HBA1 (hemoglobin subunit alpha 1)
- LILRB5 (leukocyte immunoglobulin like receptor B5)
- VIM (vimentin)
- CIRBP (cold inducible RNA binding protein)
- LILRB1 (leukocyte immunoglobulin like receptor B1)
- CX3CR1 (C-X3-C motif chemokine receptor 1)
- BIRC3 (baculoviral IAP repeat containing 3)
- ITGB2 (integrin subunit beta 2)
- ZNF506 (zinc finger protein 506)
- CD44 (CD44 molecule (IN blood group))
- RBM3 (RNA binding motif protein 3)
- ARG1 (arginase 1)
- SH3BGRL3 (SH3 domain binding glutamate rich protein like 3)
- PTGIR (prostaglandin I2 receptor)
- SERPINA1 (serpin family A member 1)
- RASGRF2 (Ras protein specific guanine nucleotide releasing factor 2)
- HLA-DQA2 (major histocompatibility complex, class II, DQ alpha 2)
- SOD2 (superoxide dismutase 2)
- SLC39A8 (solute carrier family 39 member 8)
- IL1B (interleukin 1 beta)
- PRG2 (proteoglycan 2, pro eosinophil major basic protein)
- LILRA4 (leukocyte immunoglobulin like receptor A4)
- HLA-DQB1 (major histocompatibility complex, class II, DQ beta 1)
- POU2F2 (POU class 2 homeobox 2)
- FTH1 (ferritin heavy chain 1)
- CA2 (carbonic anhydrase 2)

Set: PMC8938266-41591 2022 1696 MOESM16 ESM.xlsx-ED Fig 9I AML882 DN In BM-Extended Data Fig 9I GSEA Of Genes Downregulated In Myeloid Clusters In A GMP Pattern Xenograft After Treatment With BMS-345541
Study: PMC8938266
